Joubert syndrome 4
Caenorhabditis elegans, Alliance of Genome Resources disease annotations

A Joubert syndrome that has material basis in deletions of the NPHP1 gene on chromosome 2q13.

Identifier: DOID:0110999
Synonyms: JBTS4; Joubert syndrome with renal defect
Parent terms: is a Joubert syndrome; is a cystic kidney disease; is a retinal degeneration
Evidence codes: IEA electronic annotation

Associated genes (2):
- nphp-1 (Nephrocystin-1-like protein): implicated via orthology, IEA based on NPHP1 (Hsa)
- nphp-4 (uncharacterized protein): implicated via orthology, IEA based on NPHP4 (Hsa)
